Gene group: M6a methyltransferase complex (MTC)
Species: Drosophila melanogaster
Database: FlyBase gene groups
Identifier: FBgg0000702

Members (7):
- fl(2)d (female lethal d)
- Flacc (Fl(2)d-associated complex component)
- Hakai (hakai)
- Mettl14 (Methyltransferase like 14)
- Mettl3 (Methyltransferase like 3)
- nito (spenito)
- vir (virilizer)
